radiation induced reproductive cell death variant WBPhenotype:0001851
Caenorhabditis elegans, WormEnrichr library Phenotypes WormBase 2018

Set type: genes associated with a phenotype

Genes (10):
- atm-1 (Serine/threonine-protein kinase ATM)
- cdc-25.1 (M-phase inducer phosphatase cdc-25.1)
- cdc-25.3 (M-phase inducer phosphatase cdc-25.3)
- cep-1 (Transcription factor cep-1)
- clk-2 (Telomere length regulation protein clk-2)
- hus-1 (Checkpoint protein)
- mre-11 (Double-strand break repair protein mre-11)
- mrt-2 (Cell cycle checkpoint protein RAD1 homolog mrt-2)
- msh-2 (DNA mismatch repair proteins mutS family domain-containing protein)
- wee-1.1 (Membrane-associated tyrosine- and threonine-specific cdc2-inhibitory kinase wee-1.1)
